Candidiasis of skin and nails
Homo sapiens, Enrichr library PheWeb 2019

Set type: genes mapped to variants associated with a trait
Resource: http://pheweb.sph.umich.edu/

Genes (20):
- SEMA5A (semaphorin 5A)
- LARGE1 (LARGE xylosyl- and glucuronyltransferase 1)
- MITF (melanocyte inducing transcription factor)
- KDM4B (lysine demethylase 4B)
- PCDH15 (protocadherin related 15)
- AL590483.1
- NBEA (neurobeachin)
- RP11-389E17.1
- ZWINT (ZW10 interacting kinetochore protein)
- CTH (cystathionine gamma-lyase)
- PTGER4 (prostaglandin E receptor 4)
- C7 (complement C7)
- TJP1 (tight junction protein 1)
- ACTN1 (actinin alpha 1)
- TNFRSF13B (TNF receptor superfamily member 13B)
- MCFD2 (multiple coagulation factor deficiency 2, ER cargo receptor complex subunit)
- DOCK1 (dedicator of cytokinesis 1)
- ZNF385D (zinc finger protein 385D)
- TTC7A (tetratricopeptide repeat domain 7A)
- MAT2B (methionine adenosyltransferase 2 non-catalytic beta subunit)
